combined oxidative phosphorylation deficiency 52
Rattus norvegicus, Rat Genome Database disease ontology annotations

A combined oxidative phosphorylation deficiency characterized by infantile onset, lactic acidemia, hypotonia, respiratory chain complex II and III deficiency, and multisystem organ failure that has material basis in homozygous mutation in the NFS1 gene on chromosome 20q11.

Identifier: DOID:0070425
Synonyms: COXPD52; NFS1-RELATED CONDITION
Parent terms: is a autosomal recessive disease; is a combined oxidative phosphorylation deficiency
Evidence codes: ISO sequence orthology

Genes annotated directly (1):
- Nfs1 (NFS1 cysteine desulfurase): ISO from OMIM; ISO from ClinVar PMID:24498631
